regulation of endopeptidase activity
Homo sapiens, Harmonizome dataset GO Biological Process Annotations 2023

Any process that modulates the frequency, rate or extent of endopeptidase activity, the endohydrolysis of peptide bonds within proteins. (Gene Ontology, GO_0052548)

Link: http://amigo.geneontology.org/amigo/term/GO_0052548
Set type: biological process
Association: gene-biological process associations from curated gene annotations
Measurement: association by literature curation

Genes (70):
- A2ML1 (alpha-2-macroglobulin like 1)
- AHSG (alpha 2-HS glycoprotein)
- AKT1 (AKT serine/threonine kinase 1)
- APH1A (aph-1A gamma-secretase subunit)
- APH1B (aph-1B gamma-secretase subunit)
- ATP13A2 (ATPase cation transporting 13A2)
- BIRC2 (baculoviral IAP repeat containing 2)
- BIRC3 (baculoviral IAP repeat containing 3)
- CRB2 (crumbs cell polarity complex component 2)
- FETUB (fetuin B)
- FURIN (furin, paired basic amino acid cleaving enzyme)
- GAPDH (glyceraldehyde-3-phosphate dehydrogenase)
- HDAC1 (histone deacetylase 1)
- KNG1 (kininogen 1)
- NCSTN (nicastrin)
- NRDC (nardilysin convertase)
- NRG1 (neuregulin 1)
- PICALM (phosphatidylinositol binding clathrin assembly protein)
- PRELID1 (PRELI domain containing 1)
- PSENEN (presenilin enhancer, gamma-secretase subunit)
- PSMA3 (proteasome 20S subunit alpha 3)
- PSMB8 (proteasome 20S subunit beta 8)
- PSMB9 (proteasome 20S subunit beta 9)
- PSME1 (proteasome activator subunit 1)
- PSME2 (proteasome activator subunit 2)
- PSME3 (proteasome activator subunit 3)
- SERPINA1 (serpin family A member 1)
- SERPINA10 (serpin family A member 10)
- SERPINA11 (serpin family A member 11)
- SERPINA12 (serpin family A member 12)
- SERPINA13P (serpin family A member 13, pseudogene)
- SERPINA2 (serpin family A member 2 (gene/pseudogene))
- SERPINA3 (serpin family A member 3)
- SERPINA4 (serpin family A member 4)
- SERPINA5 (serpin family A member 5)
- SERPINA6 (serpin family A member 6)
- SERPINA7 (serpin family A member 7)
- SERPINA9 (serpin family A member 9)
- SERPINB1 (serpin family B member 1)
- SERPINB10 (serpin family B member 10)
- SERPINB12 (serpin family B member 12)
- SERPINB13 (serpin family B member 13)
- SERPINB2 (serpin family B member 2)
- SERPINB3 (serpin family B member 3)
- SERPINB4 (serpin family B member 4)
- SERPINB5 (serpin family B member 5)
- SERPINB6 (serpin family B member 6)
- SERPINB7 (serpin family B member 7)
- SERPINB8 (serpin family B member 8)
- SERPINB8P1 (serpin family B member 8 pseudogene 1)
- SERPINB9 (serpin family B member 9)
- SERPIND1 (serpin family D member 1)
- SERPINE1 (serpin family E member 1)
- SERPINE2 (serpin family E member 2)
- SERPINE3 (serpin family E member 3)
- SERPINF1 (serpin family F member 1)
- SERPINF2 (serpin family F member 2)
- SERPING1 (serpin family G member 1)
- SERPINH1 (serpin family H member 1)
- SERPINI1 (serpin family I member 1)
- SERPINI2 (serpin family I member 2)
- SPOCK1 (SPARC (osteonectin), cwcv and kazal like domains proteoglycan 1)
- SPOCK2 (SPARC (osteonectin), cwcv and kazal like domains proteoglycan 2)
- SPOCK3 (SPARC (osteonectin), cwcv and kazal like domains proteoglycan 3)
- TIMP1 (TIMP metallopeptidase inhibitor 1)
- TIMP2 (TIMP metallopeptidase inhibitor 2)
- TIMP3 (TIMP metallopeptidase inhibitor 3)
- TIMP4 (TIMP metallopeptidase inhibitor 4)
- VSIR (V-set immunoregulatory receptor)
- VTN (vitronectin)
